Organism: Homo sapiens
Source: Enrichr library PFOCR Pathways 2023
Set type: genes read from a pathway figure of a published paper
Resource: https://pfocr.wikipathways.org/

Genes (17):
PTPN14, TEAD2, NF2, SCRIB, SRC, TEAD1, MST1, AMOT, CCN2, YAP1, TEAD3, TAFAZZIN, CCN1, TEAD4, LATS1, SAV1, LATS2

Gene list: PMC7780025 F1
Study: PMC7780025
